# 15064725-table3

Organism: Homo sapiens
Source: Harmonizome dataset GeneSigDB Published Gene Signatures
Set type: PubMedID
Association: gene-PubMedID associations by PubMedID of publication reporting gene signature
Measurement: association by data aggregation

Genes (11):
CACNA1I, EIF4A2, ID2, JCHAIN, KAT6B, KRT5, PTP4A3, SPARCL1, SPRR1B, THBD, ZNF260

Study: PMID:15064725
Link: http://genesigdb.org/genesigdb/signaturedetail.jsp?signatureId=15064725-table3
